# Aminoacyl-tRNA biosynthesis

Organism: Homo sapiens
Source: miEAA, KEGG mature

microRNAs (584):
hsa-let-7a-5p, hsa-let-7b-5p, hsa-let-7c-5p, hsa-let-7d-5p, hsa-let-7e-5p, hsa-let-7f-5p, hsa-let-7g-5p, hsa-let-7i-5p, hsa-miR-100-5p, hsa-miR-101-3p, hsa-miR-106a-3p, hsa-miR-106a-5p, hsa-miR-106b-5p, hsa-miR-10a-3p, hsa-miR-10a-5p, hsa-miR-1182, hsa-miR-1193, hsa-miR-1200, hsa-miR-1207-5p, hsa-miR-1208, hsa-miR-122-3p, hsa-miR-122-5p, hsa-miR-1226-3p, hsa-miR-1228-3p, hsa-miR-122b-5p,
hsa-miR-1237-5p, hsa-miR-124-3p, hsa-miR-1245a, hsa-miR-1245b-3p, hsa-miR-1247-3p, hsa-miR-1251-3p, hsa-miR-1252-5p, hsa-miR-1253, hsa-miR-125a-3p, hsa-miR-125b-2-3p, hsa-miR-1261, hsa-miR-1262, hsa-miR-1264, hsa-miR-1270, hsa-miR-1273h-5p, hsa-miR-1277-5p, hsa-miR-128-3p, hsa-miR-1288-5p, hsa-miR-129-5p, hsa-miR-1302, hsa-miR-1303, hsa-miR-1304-3p, hsa-miR-1304-5p, hsa-miR-1305, hsa-miR-1306-5p,
hsa-miR-1307-3p, hsa-miR-130a-3p, hsa-miR-130b-3p, hsa-miR-130b-5p, hsa-miR-136-5p, hsa-miR-140-3p, hsa-miR-142-3p, hsa-miR-142-5p, hsa-miR-143-3p, hsa-miR-146a-3p, hsa-miR-146b-3p, hsa-miR-149-3p, hsa-miR-149-5p, hsa-miR-155-5p, hsa-miR-1587, hsa-miR-15b-5p, hsa-miR-16-5p, hsa-miR-17-5p, hsa-miR-181a-2-3p, hsa-miR-1827, hsa-miR-183-5p, hsa-miR-185-3p, hsa-miR-185-5p, hsa-miR-186-5p, hsa-miR-188-5p,
hsa-miR-1909-3p, hsa-miR-190a-3p, hsa-miR-191-5p, hsa-miR-192-3p, hsa-miR-192-5p, hsa-miR-193a-5p, hsa-miR-193b-3p, hsa-miR-193b-5p, hsa-miR-194-3p, hsa-miR-196a-5p, hsa-miR-196b-5p, hsa-miR-197-3p, hsa-miR-1972, hsa-miR-1976, hsa-miR-19b-3p, hsa-miR-200b-3p, hsa-miR-203a-3p, hsa-miR-204-5p, hsa-miR-20a-5p, hsa-miR-20b-3p, hsa-miR-20b-5p, hsa-miR-21-5p, hsa-miR-211-3p, hsa-miR-211-5p, hsa-miR-2114-5p,
hsa-miR-2115-5p, hsa-miR-2116-3p, hsa-miR-214-3p, hsa-miR-215-3p, hsa-miR-215-5p, hsa-miR-216a-3p, hsa-miR-216a-5p, hsa-miR-218-5p, hsa-miR-221-3p, hsa-miR-222-3p, hsa-miR-223-5p, hsa-miR-224-3p, hsa-miR-23b-3p, hsa-miR-24-3p, hsa-miR-26a-5p, hsa-miR-26b-5p, hsa-miR-27a-3p, hsa-miR-27b-3p, hsa-miR-2861, hsa-miR-296-3p, hsa-miR-296-5p, hsa-miR-29a-3p, hsa-miR-301a-3p, hsa-miR-301b-3p, hsa-miR-3065-3p,
hsa-miR-30a-5p, hsa-miR-30b-3p, hsa-miR-30c-1-3p, hsa-miR-30c-2-3p, hsa-miR-30d-5p, hsa-miR-3116, hsa-miR-3122, hsa-miR-3125, hsa-miR-3127-5p, hsa-miR-3134, hsa-miR-3135b, hsa-miR-3136-5p, hsa-miR-3137, hsa-miR-3153, hsa-miR-3154, hsa-miR-3155a, hsa-miR-3155b, hsa-miR-3162-3p, hsa-miR-3165, hsa-miR-3173-3p, hsa-miR-3174, hsa-miR-3179, hsa-miR-3185, hsa-miR-3190-3p, hsa-miR-3199,
hsa-miR-32-5p, hsa-miR-3202, hsa-miR-320a-3p, hsa-miR-323b-3p, hsa-miR-324-3p, hsa-miR-324-5p, hsa-miR-331-3p, hsa-miR-339-5p, hsa-miR-340-3p, hsa-miR-342-3p, hsa-miR-34b-3p, hsa-miR-3609, hsa-miR-3612, hsa-miR-3614-5p, hsa-miR-3619-5p, hsa-miR-3620-5p, hsa-miR-3622b-5p, hsa-miR-3652, hsa-miR-365a-5p, hsa-miR-365b-5p, hsa-miR-3662, hsa-miR-3663-5p, hsa-miR-3664-5p, hsa-miR-3666, hsa-miR-3671,
hsa-miR-3672, hsa-miR-3679-3p, hsa-miR-3680-5p, hsa-miR-3681-3p, hsa-miR-3681-5p, hsa-miR-3689a-3p, hsa-miR-3689b-3p, hsa-miR-3689c, hsa-miR-3689d, hsa-miR-3691-3p, hsa-miR-3713, hsa-miR-3714, hsa-miR-371a-5p, hsa-miR-371b-5p, hsa-miR-372-5p, hsa-miR-373-5p, hsa-miR-377-3p, hsa-miR-377-5p, hsa-miR-378a-5p, hsa-miR-383-3p, hsa-miR-3913-5p, hsa-miR-3916, hsa-miR-3921, hsa-miR-3929, hsa-miR-3934-5p,
hsa-miR-3974, hsa-miR-411-5p, hsa-miR-412-3p, hsa-miR-421, hsa-miR-423-5p, hsa-miR-424-5p, hsa-miR-425-5p, hsa-miR-4251, hsa-miR-4253, hsa-miR-4255, hsa-miR-4265, hsa-miR-4266, hsa-miR-4267, hsa-miR-4269, hsa-miR-4270, hsa-miR-4279, hsa-miR-4284, hsa-miR-4287, hsa-miR-4293, hsa-miR-4295, hsa-miR-4296, hsa-miR-4298, hsa-miR-4318, hsa-miR-432-3p, hsa-miR-4322,
hsa-miR-4324, hsa-miR-4329, hsa-miR-4423-3p, hsa-miR-4430, hsa-miR-4433a-3p, hsa-miR-4434, hsa-miR-4436b-5p, hsa-miR-4438, hsa-miR-4439, hsa-miR-4441, hsa-miR-4446-5p, hsa-miR-4447, hsa-miR-4450, hsa-miR-4457, hsa-miR-4458, hsa-miR-4468, hsa-miR-4469, hsa-miR-4472, hsa-miR-4476, hsa-miR-4478, hsa-miR-4488, hsa-miR-4492, hsa-miR-4494, hsa-miR-4498, hsa-miR-4499,
hsa-miR-4500, hsa-miR-4503, hsa-miR-4506, hsa-miR-450a-1-3p, hsa-miR-450b-3p, hsa-miR-4513, hsa-miR-4514, hsa-miR-4516, hsa-miR-452-5p, hsa-miR-4524a-3p, hsa-miR-4525, hsa-miR-4530, hsa-miR-4531, hsa-miR-4533, hsa-miR-4534, hsa-miR-4539, hsa-miR-454-3p, hsa-miR-455-3p, hsa-miR-455-5p, hsa-miR-4638-5p, hsa-miR-4639-5p, hsa-miR-4640-5p, hsa-miR-4641, hsa-miR-4645-3p, hsa-miR-4645-5p,
hsa-miR-4649-3p, hsa-miR-4653-5p, hsa-miR-4666b, hsa-miR-4668-5p, hsa-miR-4673, hsa-miR-4675, hsa-miR-4676-3p, hsa-miR-4678, hsa-miR-4683, hsa-miR-4685-3p, hsa-miR-4685-5p, hsa-miR-4691-3p, hsa-miR-4692, hsa-miR-4693-5p, hsa-miR-4694-3p, hsa-miR-4695-5p, hsa-miR-4697-5p, hsa-miR-4698, hsa-miR-4701-3p, hsa-miR-4708-5p, hsa-miR-4709-3p, hsa-miR-4713-5p, hsa-miR-4714-5p, hsa-miR-4716-3p, hsa-miR-4716-5p,
hsa-miR-4722-3p, hsa-miR-4722-5p, hsa-miR-4723-5p, hsa-miR-4724-3p, hsa-miR-4726-5p, hsa-miR-4727-3p, hsa-miR-4728-3p, hsa-miR-4728-5p, hsa-miR-4735-5p, hsa-miR-4740-3p, hsa-miR-4741, hsa-miR-4742-5p, hsa-miR-4753-3p, hsa-miR-4755-3p, hsa-miR-4763-3p, hsa-miR-4768-3p, hsa-miR-4768-5p, hsa-miR-4770, hsa-miR-4771, hsa-miR-4772-3p, hsa-miR-4775, hsa-miR-4776-3p, hsa-miR-4779, hsa-miR-4781-3p, hsa-miR-4786-3p,
hsa-miR-4786-5p, hsa-miR-4790-3p, hsa-miR-4794, hsa-miR-4796-3p, hsa-miR-4797-5p, hsa-miR-4802-5p, hsa-miR-483-5p, hsa-miR-484, hsa-miR-485-5p, hsa-miR-486-3p, hsa-miR-493-3p, hsa-miR-498-5p, hsa-miR-4999-3p, hsa-miR-499a-3p, hsa-miR-499b-3p, hsa-miR-5001-3p, hsa-miR-5001-5p, hsa-miR-5006-5p, hsa-miR-5008-5p, hsa-miR-500b-3p, hsa-miR-5010-5p, hsa-miR-5011-3p, hsa-miR-5011-5p, hsa-miR-503-5p, hsa-miR-504-3p,
hsa-miR-504-5p, hsa-miR-505-5p, hsa-miR-5089-5p, hsa-miR-5092, hsa-miR-513b-5p, hsa-miR-513c-5p, hsa-miR-514a-5p, hsa-miR-514b-5p, hsa-miR-516a-3p, hsa-miR-516b-3p, hsa-miR-5187-5p, hsa-miR-519d-3p, hsa-miR-522-3p, hsa-miR-526b-3p, hsa-miR-532-3p, hsa-miR-532-5p, hsa-miR-541-5p, hsa-miR-543, hsa-miR-544b, hsa-miR-548ah-5p, hsa-miR-548c-3p, hsa-miR-551b-5p, hsa-miR-552-3p, hsa-miR-555, hsa-miR-5571-5p,
hsa-miR-5579-5p, hsa-miR-5582-5p, hsa-miR-5584-5p, hsa-miR-5585-5p, hsa-miR-5587-5p, hsa-miR-5588-3p, hsa-miR-5590-3p, hsa-miR-5680, hsa-miR-5690, hsa-miR-5692a, hsa-miR-5693, hsa-miR-5698, hsa-miR-570-3p, hsa-miR-5703, hsa-miR-574-5p, hsa-miR-581, hsa-miR-583, hsa-miR-584-5p, hsa-miR-587, hsa-miR-590-3p, hsa-miR-607, hsa-miR-6073, hsa-miR-6077, hsa-miR-6079, hsa-miR-6081,
hsa-miR-6083, hsa-miR-6086, hsa-miR-6088, hsa-miR-6089, hsa-miR-6131, hsa-miR-6134, hsa-miR-615-3p, hsa-miR-616-5p, hsa-miR-620, hsa-miR-624-3p, hsa-miR-627-3p, hsa-miR-629-3p, hsa-miR-635, hsa-miR-636, hsa-miR-640, hsa-miR-646, hsa-miR-6499-3p, hsa-miR-650, hsa-miR-6500-3p, hsa-miR-6504-3p, hsa-miR-6508-3p, hsa-miR-6509-3p, hsa-miR-651-5p, hsa-miR-6510-5p, hsa-miR-6513-5p,
hsa-miR-6514-5p, hsa-miR-6516-5p, hsa-miR-652-3p, hsa-miR-656-3p, hsa-miR-660-3p, hsa-miR-661, hsa-miR-664a-5p, hsa-miR-665, hsa-miR-6715b-5p, hsa-miR-6716-3p, hsa-miR-6721-5p, hsa-miR-6722-3p, hsa-miR-6722-5p, hsa-miR-6724-5p, hsa-miR-6727-3p, hsa-miR-6728-5p, hsa-miR-6731-5p, hsa-miR-6732-3p, hsa-miR-6733-5p, hsa-miR-6735-3p, hsa-miR-6736-3p, hsa-miR-6736-5p, hsa-miR-6739-5p, hsa-miR-6740-5p, hsa-miR-6741-3p,
hsa-miR-6741-5p, hsa-miR-6745, hsa-miR-6747-3p, hsa-miR-6750-3p, hsa-miR-6754-5p, hsa-miR-6758-3p, hsa-miR-6760-5p, hsa-miR-6761-5p, hsa-miR-6763-3p, hsa-miR-6765-5p, hsa-miR-6770-5p, hsa-miR-6773-3p, hsa-miR-6773-5p, hsa-miR-6774-3p, hsa-miR-6774-5p, hsa-miR-6778-3p, hsa-miR-6779-3p, hsa-miR-6779-5p, hsa-miR-6780a-3p, hsa-miR-6780a-5p, hsa-miR-6784-5p, hsa-miR-6785-5p, hsa-miR-6787-3p, hsa-miR-6788-5p, hsa-miR-6791-3p,
hsa-miR-6792-5p, hsa-miR-6794-3p, hsa-miR-6794-5p, hsa-miR-6795-5p, hsa-miR-6798-5p, hsa-miR-6799-5p, hsa-miR-6801-5p, hsa-miR-6805-5p, hsa-miR-6807-5p, hsa-miR-6808-5p, hsa-miR-6809-3p, hsa-miR-6812-3p, hsa-miR-6817-3p, hsa-miR-6823-5p, hsa-miR-6825-5p, hsa-miR-6827-3p, hsa-miR-6829-3p, hsa-miR-6829-5p, hsa-miR-6832-3p, hsa-miR-6832-5p, hsa-miR-6833-3p, hsa-miR-6836-3p, hsa-miR-6837-5p, hsa-miR-6840-3p, hsa-miR-6843-3p,
hsa-miR-6845-3p, hsa-miR-6846-5p, hsa-miR-6848-3p, hsa-miR-6848-5p, hsa-miR-6849-3p, hsa-miR-6849-5p, hsa-miR-6851-5p, hsa-miR-6853-5p, hsa-miR-6855-3p, hsa-miR-6857-3p, hsa-miR-6857-5p, hsa-miR-6858-3p, hsa-miR-6859-5p, hsa-miR-6862-5p, hsa-miR-6864-3p, hsa-miR-6866-3p, hsa-miR-6867-3p, hsa-miR-6867-5p, hsa-miR-6869-5p, hsa-miR-6870-5p, hsa-miR-6871-3p, hsa-miR-6872-3p, hsa-miR-6873-3p, hsa-miR-6873-5p, hsa-miR-6876-5p,
hsa-miR-6880-5p, hsa-miR-6883-5p, hsa-miR-6884-5p, hsa-miR-6887-5p, hsa-miR-6890-3p, hsa-miR-6891-5p, hsa-miR-6893-5p, hsa-miR-6894-5p, hsa-miR-6895-5p, hsa-miR-7-5p, hsa-miR-7106-5p, hsa-miR-7110-3p, hsa-miR-7111-5p, hsa-miR-7113-3p, hsa-miR-7113-5p, hsa-miR-7151-3p, hsa-miR-7158-5p, hsa-miR-7162-5p, hsa-miR-744-5p, hsa-miR-759, hsa-miR-760, hsa-miR-761, hsa-miR-762, hsa-miR-764, hsa-miR-766-3p,
hsa-miR-769-3p, hsa-miR-769-5p, hsa-miR-7847-3p, hsa-miR-7977, hsa-miR-8052, hsa-miR-8055, hsa-miR-8057, hsa-miR-8062, hsa-miR-8063, hsa-miR-8071, hsa-miR-8079, hsa-miR-8082, hsa-miR-8085, hsa-miR-874-5p, hsa-miR-877-3p, hsa-miR-887-5p, hsa-miR-890, hsa-miR-892a, hsa-miR-892c-3p, hsa-miR-892c-5p, hsa-miR-9-5p, hsa-miR-922, hsa-miR-92a-2-5p, hsa-miR-92a-3p, hsa-miR-92b-3p,
hsa-miR-93-3p, hsa-miR-93-5p, hsa-miR-935, hsa-miR-940, hsa-miR-943, hsa-miR-95-5p, hsa-miR-96-5p, hsa-miR-98-5p, hsa-miR-99a-5p
